Organism: Rattus norvegicus
Source: Reactome, Enrichment Map gene sets
Note: members projected from human orthologs

Genes (115):
- Ppp2r1a (protein phosphatase 2 scaffold subunit A alpha)
- Ppp2ca (protein phosphatase 2 catalytic subunit alpha)
- Ska1 (spindle and kinetochore associated complex subunit 1)
- Bub1 (BUB1 mitotic checkpoint serine/threonine kinase)
- Nup37 (nucleoporin 37)
- Cenpn (centromere protein N)
- Ndel1 (nudE neurodevelopment protein 1-like 1)
- Diaph3 (diaphanous-related formin 3)
- Cenpo (centromere protein O)
- Cenpu (centromere protein U)
- Dync1i2 (dynein cytoplasmic 1 intermediate chain 2)
- Ercc6l (ERCC excision repair 6 like, spindle assembly checkpoint helicase)
- Nuf2 (NUF2 component of NDC80 kinetochore complex)
- Nup160 (nucleoporin 160)
- Fmnl2 (formin-like 2)
- Actb (actin, beta)
- Ahctf1 (AT hook containing transcription factor 1)
- Aurkb (aurora kinase B)
- Dync1li1 (dynein cytoplasmic 1 light intermediate chain 1)
- Nudc (nuclear distribution C, dynein complex regulator)
- Clip1 (CAP-GLY domain containing linker protein 1)
- Kif18a (kinesin family member 18A)
- Spc24 (SPC24 component of NDC80 kinetochore complex)
- Cenpf (centromere protein F)
- Sgo2 (shugoshin 2)
- Nup98 (nucleoporin 98 and 96 precursor)
- Ppp2r5d (protein phosphatase 2, regulatory subunit B', delta)
- Xpo1 (exportin 1)
- B9d2 (B9 domain containing 2)
- Cenpt (centromere protein T)
- Cenpp (centromere protein P)
- Cdc42 (cell division cycle 42)
- Dynll2 (dynein light chain LC8-type 2)
- Taok1 (TAO kinase 1)
- Nde1 (nudE neurodevelopment protein 1)
- Ppp2r1b (protein phosphatase 2 scaffold subunit A beta)
- Dync1h1 (dynein cytoplasmic 1 heavy chain 1)
- Kif2b (kinesin family member 2B)
- Cdca8 (cell division cycle associated 8)
- Mad2l1 (mitotic arrest deficient 2 like 1)
- Ppp2cb (protein phosphatase 2 catalytic subunit beta)
- Diaph1 (diaphanous-related formin 1)
- Src (SRC proto-oncogene, non-receptor tyrosine kinase)
- Ska2l1 (spindle and kinetochore associated complex subunit 2 like 1)
- Itgb3bp (integrin subunit beta 3 binding protein)
- Nup133 (nucleoporin 133)
- Plk1 (polo-like kinase 1)
- Incenp (inner centromere protein)
- Cenpk (centromere protein K)
- Cenpa (centromere protein A)
- Srgap2 (SLIT-ROBO Rho GTPase activating protein 2)
- Kif2a (kinesin family member 2A)
- Sec13 (SEC13, nuclear pore and COPII component)
- Birc5 (baculoviral IAP repeat-containing 5)
- Scai (suppressor of cancer cell invasion)
- Pmf1 (polyamine-modulated factor 1)
- Zwilch (zwilch kinetochore protein)
- Rhod (ras homolog family member D)
- Ppp2r5b (protein phosphatase 2, regulatory subunit B', beta)
- Spdl1 (spindle apparatus coiled-coil protein 1)
- Clasp2 (cytoplasmic linker associated protein 2)
- Clasp1 (cytoplasmic linker associated protein 1)
- Mis12 (MIS12 kinetochore complex component)
- Cenpl (centromere protein L)
- Zwint (ZW10 interacting kinetochore protein)
- Dynll1 (dynein light chain LC8-type 1)
- Pfn1 (profilin 1)
- Rhoa (ras homolog family member A)
- Dvl1 (dishevelled segment polarity protein 1)
- Knl1 (kinetochore scaffold 1)
- Rac1 (Rac family small GTPase 1)
- Nup107 (nucleoporin 107)
- Rps27 (ribosomal protein S27)
- Ska2 (spindle and kinetochore associated complex subunit 2)
- Cenpc (centromere protein C)
- Spc25 (SPC25 component of NDC80 kinetochore complex)
- Dvl3 (dishevelled segment polarity protein 3)
- Dvl2 (dishevelled segment polarity protein 2)
- Rhob (ras homolog family member B)
- Kif2c (kinesin family member 2C)
- Sgo1 (shugoshin 1)
- Actg1 (actin, gamma 1)
- Evl (Enah/Vasp-like)
- Rangap1 (RAN GTPase activating protein 1)
- Dsn1 (DSN1 component of MIS12 kinetochore complex)
- Zw10 (zw10 kinetochore protein)
- Bub1b (BUB1 mitotic checkpoint serine/threonine kinase B)
- Nsl1 (NSL1 component of MIS12 kinetochore complex)
- Pafah1b1 (platelet-activating factor acetylhydrolase 1b, regulatory subunit 1)
- Dync1i1 (dynein cytoplasmic 1 intermediate chain 1)
- Srf (serum response factor)
- Ppp1cc (protein phosphatase 1 catalytic subunit gamma)
- Ppp2r5c (protein phosphatase 2, regulatory subunit B', gamma)
- Cenpm (centromere protein M)
- Mapre1 (microtubule-associated protein, RP/EB family, member 1)
- Ckap5 (cytoskeleton associated protein 5)
- Rcc2 (regulator of chromosome condensation 2)
- Daam1 (dishevelled associated activator of morphogenesis 1)
- Pfn2 (profilin 2)
- Dync1li2 (dynein, cytoplasmic 1 light intermediate chain 2)
- Mrtfa (myocardin related transcription factor A)
- Ranbp2 (RAN binding protein 2)
- Cenpe (centromere protein E)
- Kntc1 (kinetochore associated 1)
- Fmnl1 (formin-like 1)
- Mad1l1 (mitotic arrest deficient 1 like 1)
- Cenpq (centromere protein Q)
- Nup43 (nucleoporin 43)
- Nup85 (nucleoporin 85)
- Cenpi (centromere protein I)
- Ppp2r5e (protein phosphatase 2 regulatory subunit B', epsilon)
- Ppp2r5a (protein phosphatase 2, regulatory subunit B', alpha)
- Cenph (centromere protein H)
- Ndc80 (NDC80 kinetochore complex component)
- Cdc20 (cell division cycle 20)

Pathway: RHO GTPases Activate Formins
Identifier: R-RNO-5663220.1
